Organism: Candida dubliniensis CD36
Source: Gene Ontology annotations
Aspect: biological process
Evidence codes: IEA electronic annotation

Genes annotated directly (3):
- UGA11 (Uga11p): acts upstream of or within, IEA
- CD36_10760: acts upstream of or within, IEA
- GAD1: acts upstream of or within, IEA

Further genes annotated to more specific terms (3):
GLN1, GLT1, GDH3

GO term: glutamate metabolic process
The chemical reactions and pathways involving glutamate, the anion of 2-aminopentanedioic acid.
Identifier: GO:0006536
Synonyms: glutamate metabolism; glutamic acid metabolic process; glutamic acid metabolism
Parent terms: is a amino acid metabolic process; is a dicarboxylic acid metabolic process
Child terms with annotated genes: ammonia assimilation cycle (3); L-glutamate biosynthetic process (1)
